# 5'-3' RNA exonuclease activity

Organism: Rattus norvegicus
Source: Gene Ontology annotations
Aspect: molecular function
Evidence codes: IBA biological aspect of ancestor; IEA electronic annotation; ISO sequence orthology; ISS sequence or structural similarity

Catalysis of the sequential cleavage of mononucleotides from a free 5' terminus of an RNA molecule.

Genes annotated directly (6):
- Dcp2 (decapping mRNA 2): enables, ISO
- Pld3 (phospholipase D family, member 3): enables, ISS; ISO
- Xrn2 (5'-3' exoribonuclease 2): enables, IEA; IBA; ISO
- Xrn1 (5'-3' exoribonuclease 1): enables, IBA; IEA; ISO
- Cpsf3 (cleavage and polyadenylation specific factor 3): enables, ISO
- Pld4 (phospholipase D family, member 4): enables, ISO

Identifier: GO:0004534
Synonyms: 5'-3' exoribonuclease activity
Parent terms: is a 5'-3' exonuclease activity; is a RNA exonuclease activity, producing 5'-phosphomonoesters
